# negative regulation of mesenchymal cell apoptotic process involved in metanephric nephron morphogenesis (GO:0072305)

Organism: Mus musculus
Source: miEAA, GO Annotations indirect mature

microRNAs (8):
- mmu-miR-129-5p
- mmu-miR-3470a
- mmu-miR-335-3p
- mmu-miR-485-5p
- mmu-miR-760-3p
- mmu-miR-1962
- mmu-miR-344g-3p
- mmu-miR-879-5p
